Gene set: WP_SUPPRESSION_OF_HMGB1_MEDIATED_INFLAMMATION_BY_THBD
Species: Homo sapiens
Database: MSigDB 2026.2.Hs, WikiPathways
Description: Suppression of HMGB1 mediated inflammation by THBD
Exact source: WP4479

Members (9):
- IKBKG (inhibitor of nuclear factor kappa B kinase regulatory subunit gamma)
- NFKBIA (NFKB inhibitor alpha)
- AGER (advanced glycosylation end-product specific receptor)
- CHUK (component of inhibitor of nuclear factor kappa B kinase complex)
- NFKB1 (nuclear factor kappa B subunit 1)
- RELA (RELA proto-oncogene, NF-kB subunit)
- IKBKB (inhibitor of nuclear factor kappa B kinase subunit beta)
- THBD (thrombomodulin)
- HMGB1 (high mobility group box 1)
